neural tube development (GO:0021915)
Danio rerio, FishEnrichr library GO Biological Process 2018

Set type: genes annotated to a Gene Ontology biological process

Genes (23):
arl13b, bcor, cdh1, cdh2, gli1, gli2a, grhl2a, grhl2b, htt, map1b, mdka, neo1a, nin, notum1a, pals1a, pard6a, pard6gb, pcdh19, prkci, trim71, vangl2, zic2a, zic5
